Organism: Dictyostelium discoideum
Source: Gene Ontology annotations
Aspect: biological process
Evidence codes: IBA biological aspect of ancestor; IEA electronic annotation; ISS sequence or structural similarity

Genes annotated directly (2):
- ddx52 (DEAD/DEAH box helicase): involved in, IEA; IBA
- DDB_G0292146 (hypothetical protein): involved in, IEA

Genes annotated directly: involved in, IBA (10):
rio1, DDB_G0285489, rps19, wdr3, nop14, nhp2l1, DDB_G0279821, rps28, rio2, lsm6

Genes annotated directly: acts upstream of or within, ISS (4):
- wdr46 (BING4 C-terminal domain-containing protein)
- mpp10 (U3 small nucleolar ribonucleoprotein)
- utp6 (U3 small nucleolar ribonucleoprotein)
- DDB_G0278493 (hypothetical protein)

Further genes annotated to more specific terms (35):
- utp23 (FCF1 family protein)
- sas10 (U3 small nucleolar ribonucleoprotein)
- rps21 (40S ribosomal protein S21)
- bms1l (BMS1-like ribosome biogenesis protein)
- rps16 (40S ribosomal protein S16)
- DDB_G0292468 (hypothetical protein)
- rps13 (40S ribosomal protein S13)
- DDB_G0276815 (hypothetical protein)
- DDB_G0282497 (hypothetical protein)
- DDB_G0276255 (hypothetical protein)
- nat10 (hypothetical protein)
- pop1 (RNase MRP protein subunit)
- utp5 (NUC189 domain-containing protein)
- esf2 (RNA-binding region RNP-1 domain-containing protein)
- DDB_G0293412 (hypothetical protein)
- pwp2 (WD40 repeat-containing protein)
- utp13 (U3 small nucleolar ribonucleoprotein)
- DDB_G0278751 (hypothetical protein)
- DDB_G0289235 (hypothetical protein)
- DDB_G0270496 (TRAUB family protein)
- drpp40 (RNase MRP protein subunit)
- fcf1 (FCF1 family protein)
- rcl1 (RNA 3'-terminal phosphate cyclase family protein)
- utp20 (DRIM domain-containing protein)
- utp18 (U3 small nucleolar ribonucleoprotein)
- dhx37 (DEAD/DEAH box helicase)
- DDB_G0285875 (BP28, C-terminal domain-containing protein)
- DDB_G0275403 (hypothetical protein)
- DDB_G0270202 (hypothetical protein)
- DDB_G0268212 (hypothetical protein)
- nol10 (NUC153 domain-containing protein)
- cirh1a (U3 small nucleolar ribonucleoprotein)
- rrs1 (ribosome biogenesis regulatory protein)
- DDB_G0290181 (HAT repeat-containing protein)
- DDB_G0278331 (hypothetical protein)

GO term: maturation of SSU-rRNA
Any process involved in the maturation of a precursor Small SubUnit (SSU) ribosomal RNA (rRNA) molecule into a mature SSU-rRNA molecule.
Identifier: GO:0030490
Synonyms: SSU-rRNA maturation
Parent terms: is a rRNA processing; part of ribosomal small subunit biogenesis
Child terms with annotated genes: maturation of SSU-rRNA from tricistronic rRNA transcript (SSU-rRNA, 5.8S rRNA, LSU-rRNA) (36); rRNA acetylation involved in maturation of SSU-rRNA (1)
